Organism: Homo sapiens
Source: Harmonizome dataset MotifMap Predicted Transcription Factor Targets
Set type: transcription factor
Association: target gene-transcription factor associations predicted using known transcription factor binding site motifs
Measurement: association by computational motif search

Genes (22):
BCL2L1, CCDC60, CFAP47, CFAP54, DNAAF19, DYDC2, ELAPOR1, FOXN3-AS1, LFNG, LOC100130705, NRGN, NYAP1, OTX1, PDCD6, SCYL2, SGCE, SLC6A17, SMIM2-IT1, THNSL1, TMEM109, ZBTB38, ZBTB48

Set: RFX1 (EF-C)
